SNU489 CENTRAL NERVOUS SYSTEM
Homo sapiens, Enrichr library Cancer Cell Line Encyclopedia

Set type: genes highly expressed in a cancer cell line relative to other lines
Resource: https://portals.broadinstitute.org/ccle/home

Genes (122):
- TMEM232 (transmembrane protein 232)
- ANGPTL2 (angiopoietin like 2)
- TSPAN18 (tetraspanin 18)
- TMEM8B (transmembrane protein 8B)
- CPM (carboxypeptidase M)
- PSG4 (pregnancy specific beta-1-glycoprotein 4)
- LOC100131434
- ADAMTSL1 (ADAMTS like 1)
- SYNJ2 (synaptojanin 2)
- FOSL2 (FOS like 2, AP-1 transcription factor subunit)
- HCRTR2 (hypocretin receptor 2)
- CCT6B (chaperonin containing TCP1 subunit 6B)
- SLC39A13 (solute carrier family 39 member 13)
- PIK3R2 (phosphoinositide-3-kinase regulatory subunit 2)
- PDGFRB (platelet derived growth factor receptor beta)
- GALNT15 (polypeptide N-acetylgalactosaminyltransferase 15)
- RTL3 (retrotransposon Gag like 3)
- ADAMTS2 (ADAM metallopeptidase with thrombospondin type 1 motif 2)
- MAN1B1 (mannosidase alpha class 1B member 1)
- PTPN23 (protein tyrosine phosphatase non-receptor type 23)
- EPHB1 (EPH receptor B1)
- ATOSB (atos homolog B)
- NACAD (NAC alpha domain containing)
- CREB3L1 (cAMP responsive element binding protein 3 like 1)
- MMP19 (matrix metallopeptidase 19)
- HMGXB3 (HMG-box containing 3)
- TMPRSS15 (transmembrane serine protease 15)
- TMEM63C (transmembrane protein 63C)
- ZNF132 (zinc finger protein 132)
- NCAM2 (neural cell adhesion molecule 2)
- GDF5 (growth differentiation factor 5)
- GRIN2A (glutamate ionotropic receptor NMDA type subunit 2A)
- OLFML2B (olfactomedin like 2B)
- CYP46A1 (cytochrome P450 family 46 subfamily A member 1)
- BABAM2 (BRISC and BRCA1 A complex member 2)
- GDF2 (growth differentiation factor 2)
- APCDD1L (APC down-regulated 1 like)
- EDIL3 (EGF like and discoidin domains 3)
- WBP2 (WW domain binding protein 2)
- FAM107A (family with sequence similarity 107 member A)
- ELFN1 (extracellular leucine rich repeat and fibronectin type III domain containing 1)
- SGSH (N-sulfoglucosamine sulfohydrolase)
- LRRC37A3 (leucine rich repeat containing 37 member A3)
- PCDHB12 (protocadherin beta 12)
- IER5L (immediate early response 5 like)
- NDP (norrin cystine knot growth factor NDP)
- CSF1R (colony stimulating factor 1 receptor)
- CSMD2 (CUB and Sushi multiple domains 2)
- SPAG17 (sperm associated antigen 17)
- KRT35 (keratin 35)
- ZER1 (zyg-11 related cell cycle regulator)
- G6PC3 (glucose-6-phosphatase catalytic subunit 3)
- RRAD (RRAD, Ras related glycolysis inhibitor and calcium channel regulator)
- PCDHGC3 (protocadherin gamma subfamily C, 3)
- DCAKD (dephospho-CoA kinase domain containing)
- NHERF2 (NHERF family PDZ scaffold protein 2)
- RUNX2 (RUNX family transcription factor 2)
- ARHGAP31 (Rho GTPase activating protein 31)
- NUCB1 (nucleobindin 1)
- PDAP1 (PDGFA associated protein 1)
- TMEM222 (transmembrane protein 222)
- C1QTNF1 (C1q and TNF related 1)
- SELENON (selenoprotein N)
- LOC100652951
- EPYC (epiphycan)
- CDH4 (cadherin 4)
- ZNF461 (zinc finger protein 461)
- BMP1 (bone morphogenetic protein 1)
- TP53I11 (tumor protein p53 inducible protein 11)
- SLC25A18 (solute carrier family 25 member 18)
- FLJ31356
- BAALC (BAALC binder of MAP3K1 and KLF4)
- ROS1 (ROS proto-oncogene 1, receptor tyrosine kinase)
- NFASC (neurofascin)
- DCLK1 (doublecortin like kinase 1)
- DNAH11 (dynein axonemal heavy chain 11)
- ZNF474 (zinc finger protein 474)
- JOSD2 (Josephin domain containing 2)
- SLC9A9 (solute carrier family 9 member A9)
- ADAM12 (ADAM metallopeptidase domain 12)
- RGS3 (regulator of G protein signaling 3)
- COL6A1 (collagen type VI alpha 1 chain)
- VASN (vasorin)
- LOC151760 (putative uncharacterized protein LOC151760)
- PSG1 (pregnancy specific beta-1-glycoprotein 1)
- MAP1LC3A (microtubule associated protein 1 light chain 3 alpha)
- SULF1 (sulfatase 1)
- ADAMTS5 (ADAM metallopeptidase with thrombospondin type 1 motif 5)
- PTGFR (prostaglandin F receptor)
- VAC14 (VAC14 component of PIKFYVE complex)
- FLT3LG (fms related receptor tyrosine kinase 3 ligand)
- C1orf94 (chromosome 1 open reading frame 94)
- PCDHB11 (protocadherin beta 11)
- ZDHHC1 (zDHHC palmitoyltransferase 1)
- DPT (dermatopontin)
- ITGA11 (integrin subunit alpha 11)
- CHI3L1 (chitinase 3 like 1)
- MMP14 (matrix metallopeptidase 14)
- JUND (JunD proto-oncogene, AP-1 transcription factor subunit)
- ECM2 (extracellular matrix protein 2)
- ROR2 (ROR family WNT receptor 2)
- PLCD1 (phospholipase C delta 1)
- WFDC3 (WAP four-disulfide core domain 3)
- LIMK1 (LIM domain kinase 1)
- IFITM10 (interferon induced transmembrane protein 10)
- SMIM11 (small integral membrane protein 11)
- NAGLU (N-acetyl-alpha-glucosaminidase)
- TBC1D9B (TBC1 domain family member 9B)
- CRELD1 (CRELD disulfide isomerase 1)
- PRUNE2 (prune homolog 2 with BCH domain)
- OTOGL (otogelin like)
- DMRTA2 (DMRT like family A2)
- SCAMP4 (secretory carrier membrane protein 4)
- LRRC17 (leucine rich repeat containing 17)
- CCN4 (cellular communication network factor 4)
- NDST1 (N-deacetylase and N-sulfotransferase 1)
- MTSS2 (MTSS I-BAR domain containing 2)
- DACT1 (dishevelled binding antagonist of beta catenin 1)
- CIZ1 (CDKN1A interacting zinc finger protein 1)
- MS4A6E (membrane spanning 4-domains A6E)
- SFRP2 (secreted frizzled related protein 2)
- LFNG (LFNG O-fucosylpeptide 3-beta-N-acetylglucosaminyltransferase)
